GO Molecular Function 2026
Organism: Homo sapiens
Source: Enrichr
Each entry lists genes annotated to a Gene Ontology molecular function.

ADSL, ASL, CHAC1, CHAC2, GGACT, GGCT (Amidine-lyase Activity (GO:0016842))
KDM1A, KDM1B, KDM5A, KDM5B, KDM5C, KDM5D, RIOX1, RIOX2 (Histone H3K4 Demethylase Activity (GO:0032453))
GRHL2, HSF1, HSF2, NKX2-1, ZNF350 (Intronic Transcription Regulatory Region Sequence-Specific DNA Binding (GO:0001161))
PFKFB1, PFKFB2, PFKFB3, PFKFB4, PFKL, PFKM, PFKP (Phosphofructokinase Activity (GO:0008443))
CRMP1, DPYS, DPYSL2, DPYSL3, DPYSL4, DPYSL5 (Dihydropyrimidinase Activity (GO:0004157))
APEX1, APEX2, EXO1, FEN1, TREX1 (Double-stranded DNA Exodeoxyribonuclease Activity (GO:0008309))
SLC16A9, SLC22A16, SLC22A4, SLC22A5, SLC25A20, SLC6A14 (Carnitine Transmembrane Transporter Activity (GO:0015226))
CARNS1, FPGS, GCLC, GCLM, GHDC, PAICS, PPCS (Acid-amino Acid Ligase Activity (GO:0016881))
FUT3, FUT4, FUT5, FUT6, FUT7, FUT9 (4-galactosyl-N-acetylglucosaminide 3-alpha-L-fucosyltransferase Activity (GO:0017083))
